Organism: Homo sapiens
Source: Gene Ontology annotations
Aspect: biological process
Evidence codes: IBA biological aspect of ancestor; IDA direct assay; IEA electronic annotation; IMP mutant phenotype; ISS sequence or structural similarity; TAS traceable author statement

Genes annotated directly (7):
- MACO1 (macoilin 1): involved in, IMP PMID:21589894; IEA; IBA
- NRXN1 (neurexin 1): involved in, TAS PMID:15797875
- NLGN1 (neuroligin 1): involved in, TAS PMID:15797875
- OLFM1 (olfactomedin 1): involved in, ISS
- KCNA1 (potassium voltage-gated channel subfamily A member 1): involved in, ISS
- P2RY11 (purinergic receptor P2Y11): involved in, IDA PMID:18048695; IEA
- RTN4R (reticulon 4 receptor): involved in, ISS; IEA

GO term: neuronal signal transduction
The process in which an activated neuronal cell receptor conveys information down a signaling pathway, resulting in a change in the function or state of a cell. This process may be intracellular or intercellular.
Identifier: GO:0023041
Parent terms: is a signal transduction
